# positive regulation of mRNA metabolic process

Organism: Drosophila melanogaster
Source: Gene Ontology annotations
Aspect: biological process
Evidence codes: IEA electronic annotation

Any process that activates or increases the frequency, rate or extent of mRNA metabolic process.

Genes annotated directly (1):
- Upf1 (Upf1 RNA helicase): involved in, IEA

Further genes annotated to more specific terms (86):
cup mir-276a mir-92a mir-317 Fmr1 PAN3 roq AGO3 tej CG2145 mir-965 mir-279 Cyp40 Hrb87F mir-283 mir-210 spn-E mir-277 mir-8 AGO1 Ythdf mir-137 Patr-1 mir-252 mir-2b-1
Ge-1 Pop2 Regnase-1 mir-969 LSm1 pcm mir-let7 pum me31B AGO2 CG15262 aub Pos mir-12 piwi mir-9a mir-125 Rga mir-11 Hrb27C mir-1011 Rcd-1r gw DCP2 Hrb98DE
CG31759 Rcd-1 mir-263b Pabp2 krimp CG13928 mir-964 DCP1 Not3 mir-124 mir-1 twin Kots CG42360 mir-bft Not10 Tailor Not11 mir-980 Cnot4 PAN2 qin mkg-p Dcps mir-ban
Marf1 Not1 mir-9b Tis11 CG6576 mir-31a mir-5 Edc3 smg cu tapas

Identifier: GO:1903313
Synonyms: positive regulation of mRNA metabolism; up regulation of mRNA metabolic process; up regulation of mRNA metabolism; up-regulation of mRNA metabolic process; up-regulation of mRNA metabolism; upregulation of mRNA metabolic process
Parent terms: is a positive regulation of RNA metabolic process; is a regulation of mRNA metabolic process
Regulates: positively regulates mRNA metabolic process
Child terms with annotated genes: positive regulation of mRNA processing (3); positive regulation of mRNA catabolic process (84)
